negative regulation of ERK1 and ERK2 cascade
Dictyostelium discoideum, Gene Ontology annotations

Any process that stops, prevents, or reduces the frequency, rate or extent of signal transduction mediated by the ERK1 and ERK2 cascade.

Identifier: GO:0070373
Synonyms: down regulation of ERK1 and ERK2 cascade; down-regulation of ERK1 and ERK2 cascade; downregulation of ERK1 and ERK2 cascade; negative regulation of ERK1 and ERK2 signaling pathway; negative regulation of ERK1 and ERK2 signalling pathway; negative regulation of ERK1/2 cascade
Parent terms: is a negative regulation of MAPK cascade; is a regulation of ERK1 and ERK2 cascade
Regulates: negatively regulates ERK1 and ERK2 cascade
Aspect: biological process
Evidence codes: IMP mutant phenotype

Genes annotated directly (2):
- DDB_G0277071 (hypothetical protein): acts upstream of or within, IMP (part of defense response to bacterium) PMID:19748467
- mpl1 (leucine-rich repeat-containing protein): involved in, IMP (has input erkB) PMID:18408056
